Organism: Mus musculus
Source: MSigDB 2026.2.Mm, Mammalian Phenotype Ontology

Members (8):
Crh, Crhr1, Cyp11b1, Nr3c1, Ntrk2, Pbx1, Pdpk1, Pomc

Gene set: MP_ABNORMAL_ADRENAL_GLAND_ZONA_FASCICULATA_SIZE
anomaly in the size of the wide middle zone of the adrenal cortex that produces cortisol
Exact source: MP:0014284
